Transcription factor: NKX3-2 (NK3 homeobox 2)
Species: Homo sapiens
Database: ChEA3 tissue library, upper GI
Content: genes co-expressed with the factor in samples of this tissue

Co-expressed genes (300):
RPA4, NXT1P1, NDUFB4P1, MYL12BP2, RPL9P31, GCM2, CTD-3066C23.1, SLC25A39P1, DDO, EEF1A1P36, ZCCHC8, RP11-417L14.1, YWHAZP6, RP11-302I18.1, RP11-1042B17.2, YY2, KRTAP5-4, C14orf93, CNTN6, RP11-115N12.1, RP11-1396O13.1, RP11-713C19.2, RP11-359H18.2, SYP, RPL5P31,
CTC-308K20.4, PAMR1, GAPDHP74, RPL7P37, RP11-640N20.6, RP11-781E19.1, POSTN, RP11-156G14.6, OSR1, PRSS45P, PTX3, PMF1-BGLAP, VWDE, ARMC10P1, MAP10, CCR10, CGB2, AC073072.7, ABCC2, RPL32P26, RP11-457M11.6, ADAMTS5, SLC22A7, RP11-543P15.1, CTD-2207L17.1,
CTB-60B18.22, RP11-210N13.1, CGB7, ADAMTS3, RPL23AP43, RP11-546B8.3, RP11-641C17.4, TPT1P11, OR11A1, PTMAP6, AP000350.10, AMY1C, NODAL, ELL, COL11A1, RP11-311P8.2, RPS6P21, ANGPT1, AC084219.2, PPIAP28, RBBP5, PECAM1, CPLX3, CLK4, SLC14A2,
RP11-481H12.1, RP11-477G18.1, SCT, RP11-157F20.1, RPS3AP12, GPATCH2, DGCR5, SALL1, BCLAF1P1, UQCRBP1, BARX1, RPL7AP73, RP11-144L1.8, HAPLN3, HTRA2, RPL15P20, NCK1, RP11-417J1.3, NPM1P37, ATOH8, EOLA1, TMEM81, PROX2, ADAMTS14, RP11-608O8.2,
RP1-273G13.1, AC020983.5, NPIPB6, ZNF962P, MTCYBP28, RP11-963H4.2, SDHAF4, RPL34P34, ZNF676, RP1-290I10.2, MAMSTR, PHEX, MEST, TMPRSS7, PMS2CL, BDKRB1, PLEKHA8, JMJD7, RP11-20O24.1, GABRB2, OR7E148P, SNRPEP4, ATP6V1C1, RRAS2, RPL7L1P3,
HTR7, NSUN6, RP11-433P17.1, RCBTB2, SIAH3, RP1-228P16.1, ZNF628, ZEB2P1, RPS12P28, EEF1A1P7, AC005086.2, DAQB-143M3.10, PCOLCE2, TIMM13, GOSR2, RP11-534L20.4, FANCB, RP11-822E23.6, CSTPP1, PSMC1P5, TIMM22, RP11-3D23.1, SPDYE17, VASN, CTD-2290C23.1,
KCNA4, P3H1, LEAP2, PGBD1, KCTD9, TBCAP3, AP000568.2, LRRC14, GSTM5, RUMY3, H2BC20P, EIF3I, KLHL20, ZNF546, NDUFAF3, SPRYD4, CHST14, ZNF41, NFKBIZ, F2R, ARFGAP2, IRF2BP1, UTP23, ZNF799, HNRNPA1P3,
TCF7L1, ACO1, SLIRP-OT1, RNGTT, AC009302.2, OFD1, SLC35A3, DNLZ, ZNF667, ARHGEF6, RPL7AP33, GPR63, RASIP1, SOHLH2, SPRN, B3GALT6, SUFU, RPS3AP5, CDK4P1, CEBPZ, SPHK2, RPS15A, TMUB1, ZNF48, PISD,
RP11-114H7.1, ATF4P4, RP11-848G14.5, RP11-111A24.2, RP11-143E21.1, CENPIP1, LRRC56, CHKB-CPT1B, QSOX2, TGIF1P1, HNRNPA3P3, RP11-927P21.12, AC005488.11, HSPE1P13, GAREM2, PANK4, MCM6, CLCNKA, NIFKP6, ARL6IP6, RAC1P2, ALCAM, AC079807.3, TWIST2, RP11-6K23.1,
ZNF615, ABCB8, EEF1DP7, SLF1, RASL11B, GPX8, RPS27P23, VCAM1, DAB1, RP11-398A8.1, SPATA9, MARCKS, SLC17A9, RP11-762H8.2, MYG1, RP13-279N23.2, RMP64, RASGRP3, ARHGAP42, MRPS31, RP11-226L15.1, RPL6P30, HNRNPRP1, HDAC5, AC073610.5,
MTG1, RP11-383G10.3, MND1, RP11-252I14.2, CINP, CTD-2090I13.3, ZNF503, IGF2BP1, LHFPL6, C4orf51, RHEBP2, RP13-104F24.3, NAA20, GOLGA6L4, MAK, HSP90AB2P, RPL37A, CSGALNACT2, LYSMD3, AC005229.7, KCNG2, RPL32, NR2F1, LRRC37A2, ELFN1,
ARL4D, NPIPB11, HOXB6, CENPA, FTH1P4, BEAN1, BCS1L, CMC1, MCF2, NPW, PRKAG1, AP000347.2, MANBAL, RP11-1023L17.1, LTB4R2, DNAJB5, NMI, MRPL13, FABP5P3, ALG1L13P, PRCC, VN1R1, CPED1, TBC1D3I, KLRA1P
